Organism: Homo sapiens
Source: Harmonizome dataset GO Molecular Function Annotations 2015
Set type: molecular function

Genes (76):
- FGD6 (FYVE, RhoGEF and PH domain containing 6)
- FGD2 (FYVE, RhoGEF and PH domain containing 2)
- ARHGEF40 (Rho guanine nucleotide exchange factor 40)
- DOCK2 (dedicator of cytokinesis 2)
- ITSN1 (intersectin 1)
- ARHGEF3 (Rho guanine nucleotide exchange factor 3)
- ARHGEF2 (Rho/Rac guanine nucleotide exchange factor 2)
- ARHGEF6 (Rac/Cdc42 guanine nucleotide exchange factor 6)
- KALRN (kalirin RhoGEF kinase)
- BCR (BCR activator of RhoGEF and GTPase)
- EPS8L1 (EPS8 signaling adaptor L1)
- NET1 (neuroepithelial cell transforming 1)
- ARHGEF28 (Rho guanine nucleotide exchange factor 28)
- DNMBP (dynamin binding protein)
- RASGRF2 (Ras protein specific guanine nucleotide releasing factor 2)
- PLEKHG7 (pleckstrin homology and RhoGEF domain containing G7)
- MCF2L (MCF.2 cell line derived transforming sequence like)
- PLEKHG4 (pleckstrin homology and RhoGEF domain containing G4)
- TIAM2 (TIAM Rac1 associated GEF 2)
- ARHGEF18 (Rho/Rac guanine nucleotide exchange factor 18)
- ARHGEF10L (Rho guanine nucleotide exchange factor 10 like)
- RASGRF1 (Ras protein specific guanine nucleotide releasing factor 1)
- AKAP13 (A-kinase anchoring protein 13)
- VAV2 (vav guanine nucleotide exchange factor 2)
- FGD1 (FYVE, RhoGEF and PH domain containing 1)
- ABR (ABR activator of RhoGEF and GTPase)
- PREX2 (phosphatidylinositol-3,4,5-trisphosphate dependent Rac exchange factor 2)
- ARHGEF37 (Rho guanine nucleotide exchange factor 37)
- PLEKHG1 (pleckstrin homology and RhoGEF domain containing G1)
- FARP2 (FERM, ARH/RhoGEF and pleckstrin domain protein 2)
- SOS2 (SOS Ras/Rho guanine nucleotide exchange factor 2)
- MCF2L2 (MCF.2 cell line derived transforming sequence-like 2)
- SOS1 (SOS Ras/Rac guanine nucleotide exchange factor 1)
- VAV3 (vav guanine nucleotide exchange factor 3)
- ARHGEF38 (Rho guanine nucleotide exchange factor 38)
- NGEF (neuronal guanine nucleotide exchange factor)
- TRIO (trio Rho guanine nucleotide exchange factor)
- ARHGEF19 (Rho guanine nucleotide exchange factor 19)
- SPATA13 (spermatogenesis associated 13)
- ECT2L (epithelial cell transforming 2 like)
- ARHGEF16 (Rho guanine nucleotide exchange factor 16)
- ALS2CL (ALS2 C-terminal like)
- ALS2 (alsin Rho guanine nucleotide exchange factor ALS2)
- ARHGEF5 (Rho guanine nucleotide exchange factor 5)
- EPS8L2 (EPS8 signaling adaptor L2)
- PLEKHG3 (pleckstrin homology and RhoGEF domain containing G3)
- DOCK9 (dedicator of cytokinesis 9)
- ARHGEF11 (Rho guanine nucleotide exchange factor 11)
- PLEKHG2 (pleckstrin homology and RhoGEF domain containing G2)
- FARP1 (FERM, ARH/RhoGEF and pleckstrin domain protein 1)
- FGD5 (FYVE, RhoGEF and PH domain containing 5)
- PLEKHG5 (pleckstrin homology and RhoGEF domain containing G5)
- FGD3 (FYVE, RhoGEF and PH domain containing 3)
- ITSN2 (intersectin 2)
- ARHGEF33 (Rho guanine nucleotide exchange factor 33)
- ARHGEF39 (Rho guanine nucleotide exchange factor 39)
- ARHGEF17 (Rho guanine nucleotide exchange factor 17)
- ARHGEF1 (Rho guanine nucleotide exchange factor 1)
- MCF2 (MCF.2 cell line derived transforming sequence)
- ARHGEF26 (Rho guanine nucleotide exchange factor 26)
- PLEKHG6 (pleckstrin homology and RhoGEF domain containing G6)
- ARHGEF10 (Rho guanine nucleotide exchange factor 10)
- ARHGEF9 (Cdc42 guanine nucleotide exchange factor 9)
- DOCK11 (dedicator of cytokinesis 11)
- PREX1 (phosphatidylinositol-3,4,5-trisphosphate dependent Rac exchange factor 1)
- PLEKHG4B (pleckstrin homology and RhoGEF domain containing G4B)
- ARHGEF7 (Rho guanine nucleotide exchange factor 7)
- ECT2 (epithelial cell transforming 2)
- TIAM1 (TIAM Rac1 associated GEF 1)
- ARHGEF12 (Rho guanine nucleotide exchange factor 12)
- OBSCN (obscurin, cytoskeletal calmodulin and titin-interacting RhoGEF)
- VAV1 (vav guanine nucleotide exchange factor 1)
- ARHGEF25 (Rho guanine nucleotide exchange factor 25)
- FGD4 (FYVE, RhoGEF and PH domain containing 4)
- DOCK10 (dedicator of cytokinesis 10)
- ARHGEF15 (Rho guanine nucleotide exchange factor 15)

Set: rho guanyl-nucleotide exchange factor activity
Stimulates the exchange of guanyl nucleotides associated with a GTPase of the Rho family. Under normal cellular physiological conditions, the concentration of GTP is higher than that of GDP, favoring the replacement of GDP by GTP in association with the GTPase. (Gene Ontology, GO_0005089)
Link: http://amigo.geneontology.org/amigo/term/GO:0005089
